# Agenesis of central incisor

Organism: Homo sapiens
Source: Human Phenotype Ontology gene annotations

Agenesis of one or more central incisors, i.e., of lower secondary incisor, lower primary incisor, upper secondary incisor, or of upper central primary incisor.

Genes with this phenotype in their diseases (13):
- EDA (ectodysplasin A): Oligodontia (ORPHA:99798, frequent)
- EDARADD (EDAR associated via death domain): Oligodontia (ORPHA:99798, frequent)
- FGFR1 (fibroblast growth factor receptor 1): Oligodontia (ORPHA:99798, frequent)
- GREM2 (gremlin 2, DAN family BMP antagonist): Oligodontia (ORPHA:99798, frequent)
- IRF6 (interferon regulatory factor 6): Oligodontia (ORPHA:99798, frequent)
- LRP6 (LDL receptor related protein 6): Oligodontia (ORPHA:99798, frequent)
- MSX1 (msh homeobox 1): Oligodontia (ORPHA:99798, frequent)
- NEK1 (NIMA related kinase 1): Orofaciodigital syndrome type 2 (ORPHA:2751, frequent); orofaciodigital syndrome II (OMIM:252100, occasional)
- PAX9 (paired box 9): Oligodontia (ORPHA:99798, frequent)
- SUMO1 (small ubiquitin like modifier 1): Oligodontia (ORPHA:99798, frequent)
- TGFA (transforming growth factor alpha): Oligodontia (ORPHA:99798, frequent)
- WNT10A (Wnt family member 10A): Oligodontia (ORPHA:99798, frequent)
- WNT10B (Wnt family member 10B): Oligodontia (ORPHA:99798, frequent)

Further genes annotated to more specific terms (1):
EIF4A3

Identifier: HP:0006289
Synonyms: Absent central incisor; Failure of development of central incisor
Parent terms: is a Agenesis of incisor
Child terms with annotated genes: Agenesis of mandibular central incisor (1)
